Organism: Canis lupus familiaris
Source: Gene Ontology annotations
Aspect: molecular function
Evidence codes: IBA biological aspect of ancestor; IEA electronic annotation

Genes annotated directly (3):
- ILF3 (interleukin enhancer binding factor 3): enables, IEA; IBA
- PRKRIP1 (PRKR interacting protein 1): enables, IEA; IBA
- TARBP2 (TARBP2 subunit of RISC loading complex): enables, IEA; IBA

Genes annotated directly: enables, IBA; IEA (23):
ADAD1, ADAR, ADARB1, ADARB2, APTX, DDX60, DGCR8, DHX33, DHX58, ILF2, LOC102153214, LOC477518, OAS1, OAS2, OAS3, PRKRA, RC3H1, RC3H2, SIDT1, STRBP, TLR3, ZFR2, ZNF346

Genes annotated directly: enables, IEA (29):
A0A8I3MZW6, ADAD2, AGO1, AGO2, CLTC, DDX1, DDX21, DHX15, DHX30, DHX35, DHX36, DHX9, DUS2, EIF2AK2, EIF4A1, IFIH1, MRPL44, NLRP1, OASL, SIDT2, SLC3A2, STAU1, STAU2, SUPV3L1, TLR8,
TUBA1B, TUBB4B, YRDC, ZFR

GO term: double-stranded RNA binding
Binding to double-stranded RNA.
Identifier: GO:0003725
Synonyms: dsRNA binding
Parent terms: is a RNA binding
